Organism: Homo sapiens
Source: Harmonizome dataset GAD Gene-Disease Associations
Set type: disease
Association: gene-disease associations curated from genetic association studies
Measurement: genetic association by data aggregation from genome-wide association and other genetic association studies

Genes (7):
ACE, AGTR1, APOE, CNDP1, IL10, MTHFR, TGFB1

Gene set: diabetes mellitus type ii; diabetes mellitus, type 2; diabetic nephropathies; diabetic nephropathy
disease cluster belonging to disease group metabolic (Genetic Association Database)
